Organism: Mus musculus
Source: Gene Ontology annotations
Aspect: biological process
Further genes annotated only to more specific terms: 394
Evidence codes: IBA biological aspect of ancestor; IDA direct assay; IEA electronic annotation; IGI genetic interaction; IMP mutant phenotype; ISO sequence orthology; ISS sequence or structural similarity; TAS traceable author statement

Genes annotated directly (37):
- Rab18 (RAB18, member RAS oncogene family): involved in, ISS
- Crygf (crystallin, gamma F): acts upstream of or within, IMP PMID:15037589 | involved in, IEA
- Abcb5 (ATP-binding cassette, sub-family B member 5): involved in, IMP PMID:25030174
- Bmpr1b (bone morphogenetic protein receptor, type 1B): acts upstream of or within, IMP (results in development of lens fiber) PMID:12117821
- Adamts18 (ADAM metallopeptidase with thrombospondin type 1 motif 18): involved in, IEA; ISO
- Bloc1s3 (biogenesis of lysosomal organelles complex-1, subunit 3): involved in, IEA; ISO
- Chrdl1 (chordin-like 1): involved in, ISS; ISO
- Six3 (sine oculis-related homeobox 3): acts upstream of or within, IDA PMID:12050133 | involved in, IBA; IEA; ISO
- Foxe3 (forkhead box E3): acts upstream of or within, IMP PMID:10652278 | involved in, ISS; IEA; ISO
- Crygb (crystallin, gamma B): acts upstream of or within, IMP PMID:15037589 | involved in, IEA
- Bmp7 (bone morphogenetic protein 7): involved in, IMP PMID:16154126
- Ints15 (integrator complex subunit 15): acts upstream of or within, IMP PMID:36851842
- Cryga (crystallin, gamma A): acts upstream of or within, IMP PMID:15037589 | involved in, IEA
- Bmp6 (bone morphogenetic protein 6): involved in, IGI with Bmp7 PMID:16154126
- Sh3pxd2b (SH3 and PX domains 2B): involved in, IMP PMID:20137777; IEA; ISO
- Smg9 (SMG9 nonsense mediated mRNA decay factor): involved in, IMP PMID:27018474
- Fgf9 (fibroblast growth factor 9): involved in, IMP PMID:21858205
- Smoc1 (SPARC related modular calcium binding 1): involved in, IMP PMID:21194678; ISO
- Rbp4 (retinol binding protein 4, plasma): involved in, IMP PMID:15994349; IEA; ISO
- Hmgb1 (high mobility group box 1): acts upstream of or within, IMP (results in development of eyelid) PMID:10391216
- Meis2 (Meis homeobox 2): acts upstream of or within, IGI with Pax6 PMID:12183364 | involved in, IBA
- Crygd (crystallin, gamma D): acts upstream of or within, IMP PMID:15037589 | involved in, IEA
- Foxc1 (forkhead box C1): acts upstream of or within, IMP PMID:10072431; IMP PMID:9635428; ISO PMID:9792859
- Tyrp1 (tyrosinase-related protein 1): involved in, IGI with Pmel PMID:18715234; IMP PMID:18715234
- Sipa1l3 (signal-induced proliferation-associated 1 like 3): involved in, IMP PMID:26231217
- Fkrp (fukutin related protein): acts upstream of or within, IMP PMID:20675713
- Cryge (crystallin, gamma E): acts upstream of or within, IMP PMID:15037589 | involved in, IEA
- Ift88 (intraflagellar transport 88): acts upstream of or within, IGI with Bbs7 (results in development of eye) PMID:22228099
- Crygc (crystallin, gamma C): acts upstream of or within, IMP PMID:15037589 | involved in, IEA
- Bbs7 (Bardet-Biedl syndrome 7): acts upstream of or within, IGI with Ift88 (results in development of eye) PMID:22228099
- Sall2 (spalt like transcription factor 2): involved in, ISS; ISO
- Pmel (premelanosome protein): involved in, IGI with Tyrp1 PMID:18715234
- Inhbb (inhibin beta-B): involved in, TAS PMID:10932194
- Hsf4 (heat shock transcription factor 4): acts upstream of or within, IMP PMID:15343150
- Zdhhc16 (zinc finger, DHHC domain containing 16): involved in, IMP PMID:26644582
- Frem2 (Fras1 related extracellular matrix protein 2): acts upstream of or within, IMP PMID:26234751 | involved in, IMP PMID:30802441; ISS; IEA; ISO
- Pxdn (peroxidasin): involved in, IMP PMID:31817535

Genes annotated directly: involved in, IEA (14):
Cryba1, Cryba2, Cryba4, Crybb1, Crybb2, Crybb3, Crybg1, Crybg2, Crybg3, Crygn, Crygs, Cst3, Rs1, Sox2

Genes annotated directly: involved in, IBA (7):
Meis3, Pbx4, Pbx3, Pbx2, Six6, Pbx1, Meis1

Genes annotated directly: involved in, ISS; IEA; ISO (8):
Sco2, Tgfb2, Gdf3, Mab21l2, Atf6, Fzd5, Mab21l1, Slc39a5

Shown not to apply (1):
Bmp4

GO term: eye development
The process whose specific outcome is the progression of the eye over time, from its formation to the mature structure. The eye is the organ of sight.
Identifier: GO:0001654
Parent terms: is a sensory organ development; part of visual system development
Child terms with annotated genes: camera-type eye development (409); eye morphogenesis (191)
